Heliocidaris crassispina: curated Gene Ontology annotations
Source: UniProt-GOA
Evidence codes: ISS sequence or structural similarity

DNA catabolic process (biological process, GO:0006308)
- NME8 (Thioredoxin domain-containing protein 3 homolog): involved in, ISS

3'-5'-DNA exonuclease activity (molecular function, GO:0008296)
- NME8: enables, ISS
